corneal dystrophy-perceptive deafness syndrome
Danio rerio, Alliance of Genome Resources disease annotations

A syndrome characterized by congenital corneal endothelial dystrophy and progressive, postlingual sensorineural hearing loss that has material basis in homozygous or compound heterozygous mutation in the SLC4A11 gene on chromosome 20p13.

Identifier: DOID:0111620
Synonyms: CDPD; CDPD1; congenital corneal dystrophy, progressive sensorineural deafness; Corneal Dystrophy and Perceptive Deafness; corneal dystrophy and sensorineural deafness; corneal dystrophy with progressive deafness
Parent terms: is a autosomal recessive disease; is a sensorineural hearing loss; is a syndrome; is a corneal dystrophy
Evidence codes: IEA electronic annotation

Associated genes (1):
- slc4a11 (solute carrier family 4 member 11): implicated via orthology, IEA based on SLC4A11 (Hsa)
